luteinization
Bos taurus, Gene Ontology annotations

The set of processes resulting in differentiation of theca and granulosa cells into luteal cells and in the formation of a corpus luteum after ovulation.

Identifier: GO:0001553
Parent terms: is a ovulation cycle process; part of female gonad development
Child terms with annotated genes: progesterone secretion (1)
Aspect: biological process
Evidence codes: ISS sequence or structural similarity

Genes annotated directly (3):
- PTPRN (protein tyrosine phosphatase receptor type N): involved in, ISS
- STAT5A (signal transducer and activator of transcription 5A): involved in, ISS
- STAT5B (signal transducer and activator of transcription 5B): involved in, ISS

Further genes annotated to more specific terms (1):
INHBA
